# Porokeratosis, Disseminated Superficial Actinic

Organism: Homo sapiens
Source: DisGeNET, all sources
Class: Disease or Syndrome

Score 0.3 or more (6):
- SLC17A9 (solute carrier family 17 member 9)
- MVK (mevalonate kinase)
- SSH1 (slingshot protein phosphatase 1)
- SART3 (spliceosome associated factor 3, U4/U6 recycling protein)
- MVD (mevalonate diphosphate decarboxylase)
- FDPS (farnesyl diphosphate synthase)

Score below 0.1, mostly text-mined (7):
ACTB TP53 XRS ARPC3 POROK4 POROK5 POROK6

UMLS: C0265970
